Organism: Homo sapiens
Source: Harmonizome dataset GeneSigDB Published Gene Signatures
Set type: PubMedID
Association: gene-PubMedID associations by PubMedID of publication reporting gene signature
Measurement: association by data aggregation

Genes (17):
- ABL1 (ABL proto-oncogene 1, non-receptor tyrosine kinase)
- AQP4 (aquaporin 4)
- ASB9 (ankyrin repeat and SOCS box containing 9)
- ATP6V1C2 (ATPase H+ transporting V1 subunit C2)
- CA6 (carbonic anhydrase 6)
- ITGBL1 (integrin subunit beta like 1)
- MAPK8IP3 (mitogen-activated protein kinase 8 interacting protein 3)
- MYH7B (myosin heavy chain 7B)
- NMRK2 (nicotinamide riboside kinase 2)
- NREP (neuronal regeneration related protein)
- SFRP4 (secreted frizzled related protein 4)
- SLC8A1 (solute carrier family 8 member A1)
- TMPRSS3 (transmembrane serine protease 3)
- TSHR (thyroid stimulating hormone receptor)
- UBXN10 (UBX domain protein 10)
- USP51 (ubiquitin specific peptidase 51)
- VSNL1 (visinin like 1)

Gene list: 20332630-Table5
Study: PMID:20332630
Link: http://genesigdb.org/genesigdb/signaturedetail.jsp?signatureId=20332630-Table5
